Organism: Xenopus tropicalis
Source: Alliance of Genome Resources disease annotations
Evidence codes: IEA electronic annotation

Associated genes (1):
- asxl1 (ASXL transcriptional regulator 1): implicated via orthology, IEA based on ASXL1 (Hsa)

Disease: SM-AHNMD
Identifier: DOID:4797
Synonyms: systemic mastocytosis with associated clonal haematological non-mast cell lineage disease; systemic mastocytosis with associated clonal, hematologic non-mast-cell lineage disease
Parent terms: is a systemic mastocytosis
